# Absent skin pigmentation

Organism: Homo sapiens
Source: Human Phenotype Ontology gene annotations

Lack of skin pigmentation (coloring).

Genes with this phenotype in their diseases (4):
- MC1R (melanocortin 1 receptor): Oculocutaneous albinism type 2 (ORPHA:79432, occasional)
- OCA2 (OCA2 melanosomal transmembrane protein): Oculocutaneous albinism type 2 (ORPHA:79432, occasional)
- TYR (tyrosinase): oculocutaneous albinism type 1A (OMIM:203100)
- TYRP1 (tyrosinase related protein 1): Oculocutaneous albinism type 3 (ORPHA:79433, occasional)

Further genes annotated to more specific terms (1):
KIT

Identifier: HP:0200098
Synonyms: Lack of skin coloration
Parent terms: is a Hypopigmentation of the skin
Child terms with annotated genes: Absent pigmentation of chest (1)
